# TOM-TIM23-SORT-mediated protein insertion into the mitochondrial inner membrane

Organism: Schizosaccharomyces pombe
Source: Gene Ontology annotations
Aspect: biological process
Evidence codes: IC inferred by curator

The import of proteins from the cytosol across the outer mitochondrial membrane and laterally inserted into the inner membrane. Typically acting on single-pass transmembrane proteins with an N-terminal targeting sequence and an internal hydrophobic stop-transfer sequence which targets them for lateral insertion.

Genes annotated directly: involved in, IC (11):
- mgr2 (protein Mgr2)
- tim17 (TIM23 translocase complex subunit Tim17)
- tim21 (TIM23 translocase complex subunit Tim21)
- tim23 (TIM23 translocase complex subunit Tim23)
- tim50 (TIM23 translocase complex subunit Tim50)
- tom20 (TOM complex subunit Tom20)
- tom22 (TOM complex subunit Tom22)
- tom40 (TOM complex subunit Tom40)
- tom5 (TOM complex subunit Tom5)
- tom6 (uncharacterized protein)
- tom7 (mitochondrial TOM complex subunit Tom7)

Identifier: GO:7770060
Synonyms: TOM-TIM23-SORT pathway
Parent terms: is a protein insertion into mitochondrial inner membrane
